Organism: Homo sapiens
Source: miEAA, miRPathDB GO Biological process mature

microRNAs (13):
- hsa-miR-124-3p
- hsa-miR-155-5p
- hsa-miR-199a-5p
- hsa-miR-200a-3p
- hsa-miR-203a-3p
- hsa-miR-27a-3p
- hsa-miR-30a-5p
- hsa-miR-331-3p
- hsa-miR-34a-3p
- hsa-miR-34a-5p
- hsa-miR-34b-5p
- hsa-miR-34c-5p
- hsa-miR-541-5p

microRNA set: entry of bacterium into host cell
